# gists

Organism: Homo sapiens
Source: Harmonizome dataset GeneRIF Biological Term Annotations
Set type: biological term
Association: gene-biological term associations from literature-supported statements describing functions of genes
Measurement: association by literature curation

Genes (25):
ANO1 BRAF CAV1 CD34 CDH1 CDH2 CDKN1A CTSL KIT KRAS MIR494 NES NF1 PDGFRA PEBP1 PRKCQ RBPMS2 SDHA SDHB SDHC SDHD TERT THBD TP53 TWIST1
